Organism: Homo sapiens
Source: Enrichr library Orphanet Augmented 2021
Set type: genes associated with a disease
Resource: http://www.orphadata.org/

Genes (101):
ABHD16A, ABHD4, ACTR1A, AGPAT1, AP2M1, ARF5, ARMCX6, ATG9A, ATP6AP1, BCAP31, BICD2, BORCS6, C11orf68, CAPZB, CCDC92, CD99, CDIPT, CHMP6, CHTF8, COMMD7, CTNS, CYB5R1, DCTN2, DEDD, DGCR2,
DNAL4, DYNLRB1, ELMO2, EOLA1, EOLA2, FAM89B, FNTB, GDI1, GET3, GPR137, HK1, HSFX1, IDH3G, IKBKG, ILK, ING4, KLHDC8B, LAMTOR1, MAF1, MAGED2, MOB2, MTFR1L, NAPA, NCKIPSD, NLRX1,
NOMO2, NRBP1, NUCB1, PACS1, PCIF1, PEF1, PIP5K1C, PJA1, PNMA1, PRAF2, PRMT2, PRUNE1, PYGB, RABAC1, RNASEK, RNF10, RNF167, RRAS, RTL8A, RTL8C, RTN2, SHARPIN, SLC10A3, SLC38A12, SLC44A2,
SMPD1, SNX17, SPIN2B, SPPL3, ST3GAL3, STRN4, SWI5, TAX1BP3, TBC1D13, TBC1D25, TFE3, TMEM185A, TMEM219, TMEM222, TRAPPC1, UBAC2, UBL4A, UCK1, UNC45A, VPS26B, WBP1, WDR1, YIPF3, ZER1, ZNF185,
ZYX

Gene set: FRAXF syndrome ORPHA:100974
